Organism: Homo sapiens
Source: Enrichr library DisGeNET
Set type: genes associated with a disease
Resource: https://www.disgenet.org

Genes (180):
PRPF3, FAM161A, MAK, RAP1A, PGM3, FGF9, LRP5, SAG, DHODH, ZNF408, JMJD1C, TBX1, SKI, GP1BB, FLII, IFT140, ARL6, GRIP1, SPATA7, GJB2, SMC1A, DNAI1, CHRNG, PIGL, SNRPB,
RPGR, COL2A1, CDH1, TOPORS, FLNA, SMC3, USH2A, GDF5, SLITRK6, PAX1, FREM2, RAB23, GJA1, CNGA1, FSCN2, NOTCH2, CDHR1, IQSEC2, TFAP2A, UFD1, MERTK, IDH3B, PRPH2, GMNN, PDE6G,
FGFR3, SPECC1L, TSR2, RLBP1, CLRN1, SLC7A14, SETD5, EYA1, PRPF31, CFAP418, RP1, TECTA, CERKL, RP9, GSC, DRC4, CA4, NR2E3, PRPF4, ZBTB20, COMT, CTNND1, PCARE, MEOX1, POMGNT1,
TTC8, KLHL7, ROM1, ANKRD11, OFD1, DEAF1, HDAC8, IFT172, ARHGEF18, RAD21, EDNRA, POLR1C, SIX1, EFTUD2, KDM6A, RP2, TSHZ1, COL11A2, SOST, DCHS1, NOG, TP63, TCOF1, OTOGL, POU3F4,
RREB1, KMT2D, NIPBL, NRL, SEC24C, FAT4, RAI1, AHI1, POR, CDCA7, RGR, RDH12, SLC25A24, FLNB, PRRX1, LRAT, PRPF8, PROM1, ABCA4, KIZ, SDHD, ARL2BP, BEST1, CRB1, ALX3,
TXNL4A, RECQL4, NFIX, ACVR1, FRAS1, PDE6B, RPS23, BBS2, TULP1, CCBE1, SETD2, RBP3, RHO, CRX, IMPG2, EYS, NOTCH3, GJB6, GUCA1B, ARVCF, PRPF6, REEP6, CNGB1, SF3B4, SNRNP200,
APC2, PRDM5, MAP3K7, PRCD, SCAPER, KMT2A, DHDDS, NSD1, TUB, RAP1B, FGFR2, MASP1, ERF, HIRA, NEK2, IMPDH1, AGBL5, TNFRSF11A, ZNF469, RPE65, ZNF513, HGSNAT, POLR1D, SEMA4A, CPLANE1,
SALL4, GATA1, TCTN3, PDE6A, AMER1

Set: Conductive hearing loss
